Organism: Homo sapiens
Source: DisGeNET, all sources
Class: Disease or Syndrome

Score 0.3 or more (1):
- EHMT1 (euchromatic histone lysine methyltransferase 1)

Score below 0.1, mostly text-mined (8):
RCBTB1, GOLGA6A, KMT2B, NR1I3, EHMT2, MED13L, GATAD2B, KMT2C

Disease: KLEEFSTRA SYNDROME 1
UMLS: C0795833
